Organism: Aspergillus nidulans FGSC A4
Source: Gene Ontology annotations
Aspect: molecular function
Evidence codes: IEA electronic annotation

Genes annotated directly (1):
- ANIA_03559 (uncharacterized protein): enables, IEA

GO term: arylesterase activity
Catalysis of the reaction: a phenyl acetate + H2O = a phenol + acetate.
Identifier: GO:0004064
Parent terms: is a carboxylic ester hydrolase activity
